Compound: PD129793
Species: Homo sapiens
Database: Probes & Drugs

Targets (6):
- ALPL (alkaline phosphatase, biomineralization associated): biochemical pActivity 5.68
- CA1 (carbonic anhydrase 1): biochemical pActivity 7.4
- CA2 (carbonic anhydrase 2): biochemical pActivity 8.05
- CA4 (carbonic anhydrase 4): biochemical pActivity 7.82
- CA5A (carbonic anhydrase 5A): biochemical pActivity 7.7
- IAP: biochemical pActivity 5.95
